microRNA set: GO0030514 negative regulation of bmp signaling pathway
Species: Rattus norvegicus
Database: miEAA, miRWalk GO mature

microRNAs (1):
rno-miR-34a-5p
